Disease: neonatal-onset type II citrullinemia
Species: Caenorhabditis elegans
Database: Alliance of Genome Resources disease annotations
Description: A citrullinemia characterized by poor growth, intrahepatic cholestasis, and increased serum citrulline that has material basis in homozygous or compound heterozygous mutation in the SLC25A13 gene on chromosome 7q21.
Identifier: DOID:0070341
Synonyms: CDNI; neonatal citrullinemia; neonatal citrullinemias; neonatal intrahepatic cholestasis caused by citrin deficiency; NEONATAL INTRAHEPATIC CHOLESTASIS DUE TO CITRIN DEFICIENCY; neonatal-onset citrullinemia type 2
Parent terms: is a autosomal recessive disease; is a Citrullinemia Type 2
Evidence codes: IEA electronic annotation

Associated genes (1):
- K02F3.2 (putative calcium-binding mitochondrial carrier K02F3.2): implicated via orthology, IEA based on Aralar (Dme), SLC25A13 (Hsa)
